microRNA set: glycerol channel activity (GO:0015254)
Species: Mus musculus
Database: miEAA, GO Annotations indirect mature

microRNAs (22):
mmu-miR-181d-5p, mmu-miR-10a-5p, mmu-miR-3473c, mmu-miR-3089-5p, mmu-miR-669e-5p, mmu-miR-431-5p, mmu-miR-706, mmu-miR-181b-5p, mmu-miR-694, mmu-miR-876-5p, mmu-miR-804, mmu-miR-10b-5p, mmu-miR-1952, mmu-miR-665-3p, mmu-miR-1195, mmu-miR-181c-5p, mmu-miR-181a-5p, mmu-miR-339-5p, mmu-miR-1298-5p, mmu-miR-1199-5p, mmu-miR-136-5p, mmu-miR-664-3p
